microRNA set: ciliary basal body organization (GO:0032053)
Species: Mus musculus
Database: miEAA, GO Annotations indirect mature

microRNAs (3):
mmu-miR-297a-5p, mmu-miR-425-5p, mmu-miR-136-5p
